Gene set: TG(20:2n6/22:0/22:5(4Z,7Z,10Z,13Z,16Z))
Species: Homo sapiens
Database: Harmonizome dataset HMDB Metabolites of Enzymes
Link: http://www.hmdb.ca/metabolites/HMDB53334
Set type: metabolite
Association: protein-metabolite associations by manual literature curation
Measurement: association by literature curation

Genes (34):
- MOGAT1 (monoacylglycerol O-acyltransferase 1)
- APOE (apolipoprotein E)
- CEL (carboxyl ester lipase)
- CPT2 (carnitine palmitoyltransferase 2)
- CD36 (CD36 molecule (CD36 blood group))
- PNPLA4 (patatin like domain 4, phospholipase and triacylglycerol lipase)
- PNLIPRP2 (pancreatic lipase related protein 2 (gene/pseudogene))
- LIPG (lipase G, endothelial type)
- CES1 (carboxylesterase 1)
- APOB (apolipoprotein B)
- DGAT2 (diacylglycerol O-acyltransferase 2)
- CETP (cholesteryl ester transfer protein)
- LPL (lipoprotein lipase)
- MOGAT2 (monoacylglycerol O-acyltransferase 2)
- APOA5 (apolipoprotein A5)
- APOA1 (apolipoprotein A1)
- MTTP (microsomal triglyceride transfer protein)
- APOC3 (apolipoprotein C3)
- PLB1 (phospholipase B1)
- CPT1A (carnitine palmitoyltransferase 1A)
- SLC27A1 (solute carrier family 27 member 1)
- LIPF (lipase F, gastric type)
- LIPA (lipase A, lysosomal acid type)
- DGAT1 (diacylglycerol O-acyltransferase 1)
- PNLIPRP1 (pancreatic lipase related protein 1)
- LIPE (lipase E, hormone sensitive type)
- MOGAT3 (monoacylglycerol O-acyltransferase 3)
- P4HB (prolyl 4-hydroxylase subunit beta)
- PNLIP (pancreatic lipase)
- CPT1B (carnitine palmitoyltransferase 1B)
- PNPLA3 (patatin like domain 3, 1-acylglycerol-3-phosphate O-acyltransferase)
- APOA4 (apolipoprotein A4)
- LIPC (lipase C, hepatic type)
- MGLL (monoglyceride lipase)
